UBE2F
Homo sapiens, miEAA, NPInter mature

microRNAs (12):
hsa-miR-3666 hsa-miR-216a-3p hsa-miR-590-3p hsa-miR-30b-3p hsa-miR-27b-3p hsa-miR-615-3p hsa-miR-433-3p hsa-miR-3681-3p hsa-miR-136-3p hsa-miR-130a-3p hsa-miR-30d-3p hsa-miR-30e-3p
